Organism: Candida dubliniensis CD36
Source: Gene Ontology annotations
Aspect: biological process
Evidence codes: IEA electronic annotation

Genes annotated directly (1):
- CD36_52040 (polyphosphatase): acts upstream of or within, IEA

GO term: diadenosine hexaphosphate catabolic process
The chemical reactions and pathways resulting in the breakdown of diadenosine hexaphosphate.
Identifier: GO:1901909
Synonyms: diadenosine hexaphosphate catabolism; diadenosyl hexaphosphate breakdown; diadenosyl hexaphosphate catabolic process; diadenosyl hexaphosphate catabolism; diadenosyl hexaphosphate degradation
Parent terms: is a diadenosine polyphosphate catabolic process
